Disease: Large earlobe
Species: Homo sapiens
Database: DisGeNET, all sources
UMLS: C1844573
Class: Finding

Score 0.1 to 0.3 (18):
CDH11, DHCR7, DHCR24, SLC26A2, EIF2S3, ELN, FGD1, GJA1, HRAS, NOTCH2, PIK3CA, EFTUD2, ZEB2, SETBP1, MLXIPL, SMOC1, PHF6, PIGY
